Cell type: Regulatory B(Breg) cell, Undefined
Species: Mus musculus
Database: CellMarker 2.0
Cell Ontology: CL:0000969
Papers: Immunosuppressive Mechanisms of Regulatory B Cells. Frontiers in immunology 2021 (PMID 33995344)
Tissue: Undefined
Condition: normal

Marker genes (3):
- TGF-β: review (PMID 33995344)
- Il10 (interleukin 10): review (PMID 33995344)
- Havcr1 (hepatitis A virus cellular receptor 1): reported as TIM-1; review (PMID 33995344)
